cyclic-nucleotide phosphodiesterase activity
Caenorhabditis elegans, Gene Ontology annotations

Catalysis of the reaction: a nucleoside cyclic phosphate + H2O = a nucleoside phosphate.

Identifier: GO:0004112
Parent terms: is a phosphoric diester hydrolase activity
Child terms with annotated genes: 3',5'-cyclic-nucleotide phosphodiesterase activity (6)
Aspect: molecular function
Evidence codes: IBA biological aspect of ancestor

Genes annotated directly (3):
- C25E10.12 (UPF0046 protein C25E10.12): enables, IBA
- K07C11.7 (Calcineurin-like phosphoesterase domain-containing protein;UPF0046 protein K07C11.7): enables, IBA
- T07D4.2 (UPF0046 protein T07D4.2): enables, IBA

Further genes annotated to more specific terms (6):
pde-1, pde-5, pde-2, pde-4, pde-3, pde-6
